Organism: Sus scrofa
Source: Gene Ontology annotations
Aspect: biological process
Evidence codes: IBA biological aspect of ancestor; IEA electronic annotation; ISS sequence or structural similarity

Genes annotated directly (5):
- CAPN3 (calpain 3): involved in, ISS
- NMT1 (N-myristoyltransferase 1): involved in, IBA; IEA
- NMT2 (N-myristoyltransferase 2): involved in, IBA
- TM9SF3 (transmembrane 9 superfamily member 3): involved in, IBA
- TM9SF4 (transmembrane 9 superfamily member 4): involved in, IBA

Genes annotated directly: involved in, IEA (16):
AP3D1 GPHN ZDHHC15 GGA2 WDR19 FERMT2 GGA1 PRKAA1 RRAGA RAB32 ITGB1BP1 AP3B1 RAB38 RRAGC ABHD17A PACSIN1

Further genes annotated to more specific terms (155):
ATP1B1, CD81, SYS1, GRIP2, TTC7B, CACNG2, NUP155, ERBB2, RAB8B, NLGN1, PPIL2, RAB11FIP3, NETO1, EHD3, HYCC2, RABEP1, WNK3, PREPL, TMEM88, FNTA, ZDHHC5, EFR3B, DLG1, EHD1, ERBB4,
WDR72, GOLGA4, PIP5K1A, TMEM147, GPR158, EHD2, CCDC88A, ARFRP1, EXOC5, SPTBN1, MRAP, NETO2, DUOXA1, C1QL2, A0A5G2R2A0, ITGAL, LRP6, KRT18, MESD, SHISA7, CACNG7, PALS1, LOC102164641, TMED2, HYCC1,
SCN3B, C1QL3, FLOT1, TRARG1, VAMP7, ANK2, PKP2, ZDHHC2, RAMP2, EPHA2, LRRC4, ANK3, RAMP3, KCNB1, ZDHHC7, ARL3, TRIP11, LGI1, ZDHHC23, VAMP5, EHD4, VPS35, NKD2, ERBIN, TOMM70,
BLZF1, NRXN3, EFR3A, ZDHHC3, ITGB2, ANK1, PEX26, PACS2, PEX19, RAB8A, BBIP1, PRPH2, DUOXA2, STXBP1, TESC, NSG1, ZFYVE27, JUP, F11R, CRB3, PKP3, EMP2, KCNIP3, PHAF1, MUSK,
ARL5A, CD24, RAB26, ZDHHC22, TSPAN33, GOLGA7, BAG4, CD53, FLOT2, GOLPH3L, KAT2A, ARF6, PRKCZ, OPTN, RAB6B, DLG2, LHFPL4, TTC7A, RAB13, GAK, SCRIB, TSPAN15, PIGW, LRP4, GAS6,
TNFRSF1A, RAB34, EXOC7, PRAM1, ARL13A, TNF, PDZK1, ARF1, RAB11A, CDH1, PRKCI, RAMP1, SH3GLB1, AGRN, PACS1, FYB2, NSF, CDH2, IFT20, PEX3, MTCH1, FYB1, RAP1A, GGA3, EZR,
ARL5B, TSPAN5, PTN, PEX16, ABCA12

GO term: protein localization to membrane
A process in which a protein is transported to, or maintained in, a specific location in a membrane.
Identifier: GO:0072657
Synonyms: protein localisation in membrane; protein localization in membrane
Parent terms: is a intracellular protein localization; is a localization within membrane
Child terms with annotated genes: protein localization to nuclear inner membrane (2); receptor clustering (16); protein import into peroxisome membrane (5); maintenance of protein location in membrane (2); protein localization to plasma membrane (110); postsynaptic density protein 95 clustering (2); neurotransmitter receptor transport to plasma membrane (7); protein localization to membrane raft (3); protein localization to Golgi membrane (4); protein localization to ciliary membrane (8); protein localization to postsynaptic membrane (18); protein localization to vacuolar membrane (1); protein localization to cleavage furrow (2); alpha helical protein insertion into mitochondrial outer membrane (2)
